RNA methylation
Candida albicans SC5314, Gene Ontology annotations

Posttranscriptional addition of a methyl group to either a nucleotide or 2'-O ribose in a polyribonucleotide. Usually uses S-adenosylmethionine as a cofactor.

Identifier: GO:0001510
Parent terms: is a RNA modification; is a macromolecule methylation
Child terms with annotated genes: tRNA methylation (18); rRNA methylation (12); 7-methylguanosine cap hypermethylation (1); RNA (guanine-N7)-methylation (3)
Aspect: biological process
Evidence codes: IEA electronic annotation

Genes annotated directly: acts upstream of or within, IEA (4):
CAALFM_CR02030CA CAALFM_CR04170WA CAALFM_CR04300WA CAALFM_CR10260WA

Further genes annotated to more specific terms (28):
DIM1, CAALFM_C702340CA, CAALFM_CR00670CA, TRM1, CAALFM_C200820WA, BUD23, CAALFM_C403730CA, CAALFM_C307400WA, CAALFM_C207360WA, TRM9, CAALFM_C305860CA, ABP140, CAALFM_CR03160WA, CAALFM_C602250WA, SNR52, CAALFM_C604530CA, CAALFM_C104530CA, CAALFM_C210820CA, CAALFM_C101150CA, CAALFM_CR08940WA, CAALFM_C206480WA, NEP1, NOP1, SPB1, CAALFM_C403830WA,
CAALFM_C404810CA, CAALFM_C204820WA, TRM12
